Disease: Blau syndrome
Species: Homo sapiens
Database: Orphanet rare diseases and associated genes
Description: Blau syndrome (BS) is a rare systemic inflammatory disease characterized by early onset granulomatous arthritis, uveitis and skin rash. BS now refers to both the familial and sporadic (formerly early-onset sarcoidosis) form of the same disease. The proposed term pediatric granulomatous arthritis is currently questioned since it fails to represent the systemic nature of the disease.
Identifier: ORPHA:90340
Parent terms: is a Other genetic dermis disorder; is a Genetic autoinflammatory syndrome with skin involvement; is a Syndromic genetic cataract; is a Autoinflammatory syndrome with immune deficiency; is a Rare hereditary autoinflammatory disease; is a Secondary interstitial lung disease specific to childhood associated with a granulomatous disease; is a Other dermis disorder; is a Autoinflammatory syndrome with skin involvement; is a Systemic diseases with anterior uveitis; is a Systemic diseases with panuveitis; is a Syndromic cataract; is a Granulomatous autoinflammatory syndrome; is a Granulomatous autoinflammatory syndrome of childhood

Associated genes (1):
- NOD2 (nucleotide binding oligomerization domain containing 2): disease-causing germline mutation(s)
